Organism: Mus musculus
Source: Mouse Genome Informatics, Mammalian Phenotype annotations of single-gene genotypes

Genes whose perturbation gives this phenotype (4):
- Ncf1 (neutrophil cytosolic factor 1): Ncf1<tm1Shl>/Ncf1<tm1Shl> PMID:16843452
- Ace: Ace<tm5Keb>/Ace<tm5Keb> PMID:20651228
- Ace2: Ace2<tm1Lex>/Ace2<tm1Lex> PMID:27019629
- Vav3 (vav guanine nucleotide exchange factor 3): Vav3<tm1Xrb>/Vav3<tm1Xrb> PMID:17202406

Phenotype: increased angiotensin I-converting enzyme activity
greater activity of the exopeptidase that catalyses the conversion of angiotensin I to angiotensin II, a potent vasoconstrictor, and is also involved in the inactivation of bradykinin
Identifier: MP:0003184
Synonyms: increased ACE activity
Parent terms: is a abnormal angiotensin I-converting enzyme activity
